Organism: Rattus norvegicus
Source: Gene Ontology annotations
Aspect: cellular component
Evidence codes: IBA biological aspect of ancestor; IEA electronic annotation; ISO sequence orthology

Genes annotated directly (4):
- Vps26a: part of, IBA; ISO
- Vps26b: part of, IBA
- Vps29: part of, IEA; ISO
- Vps35: part of, IEA; ISO

GO term: retromer, cargo-selective complex
The trimeric subcomplex of the retromer, believed to be closely associated with the membrane. This trimeric complex is responsible for recognizing and binding to cargo molecules. The complex comprises three Vps proteins in both yeast and mammalian cells: Vps35p, Vps29p, and Vps26p in yeast, and VPS35, VPS29 and VPS26A or VPS26B in mammals.
Identifier: GO:0030906
Synonyms: cargo-selective retromer subcomplex; retromer complex, inner shell; retromer CSC; retromer, cargo recognition complex; retromer, CRC
Parent terms: is a membrane protein complex; part of retromer complex
